SIX4 (SIX homeobox 4)
Homo sapiens, ChEA3 tissue library, other lower GI

Content: genes co-expressed with the factor in samples of this tissue

Co-expressed genes (300):
SYT14, PAWR, BICD1, CTNNAL1, UBN2, AMMECR1, ARHGAP29, ZNF486, RP11-64D22.1, ELK4, ZBTB10, RP11-474D14.2, RBBP8, MFAP3L, HSDL1, SLC38A2, SINHCAF, RNF180, NLN, DYNLT3, ALCAM, LIMS1, CHORDC1, VN1R83P, FZD6,
SEPTIN14, CATSPERE, RUFY2, IKZF5, RP4-800G7.3, TAF1B, GMFB, SESTD1, SLC25A30, MINDY2, USP9YP21, NAA50, MOB1B, ATL3, ZDHHC13, JMY, KCNG3, CTC-493P15.2, USP47, MTERF3, RIPK2, RP11-632K20.7, PTPN12, MTCYBP14, RP11-537E18.1,
AC069282.6, ZNF217, TMEM165, VN1R80P, DDX6, SHC4, PAFAH1B2, RP11-526D8.11, PPP2R5E, PATE2, TLCD5, APPBP2, AKAP19, SOCS4, RP11-365F18.6, AGPAT5, OTUD4, ID4, CNTN3, PERP, ZNF799, SLC33A1, OCLM, PURB, FOXD4L5,
DPY19L1P1, KTN1, RP11-30L15.4, TP53INP1, LLNLR-285B5.1, RP3-468K18.6, TMEM267, ZMAT1, PRKAA2, GTF2H2C_2, ZNF670, TRAK2, GORAB, LEPR, TIGD7, REST, NAA16, AACSP1, MAP4K3, CHIC1, POLR3G, TAF13, MTND6P21, RP11-697E2.9, TAS2R20,
POLG2, POLI, ZNF449, NEMF, AC069257.6, PRPS1P2, CCNT2, TRIM60P18, ARL6, PIK3R1, RP3-382I10.7, SLX4IP, RUFY3, DNAJC21, SNTB2, RP11-219A15.1, KIFBP, ZFP28, MAPK6, TRA2A, USP32P1, NSD3, WDR35, HOOK3, PP2D1,
MATCAP2, PDE6C, ENPP5, ATP5PBP5, CALM2P2, RP11-536L3.4, ADAM10, RP1-7G5.5, RABL3, OSTCP1, AL022345.7, KPNA3, FRRS1, NUFIP2, TBC1D15, METTL4, EMC2, DMRTA1, SFPQ, CLK1, SLC44A1, CTD-2331H12.5, IMPG2, RBM41, MTND5P1,
ZNF354A, ZNF107, DPY19L2P1, MANSC4, RP11-562I5.1, AC008746.5, UTP15, FAM120C, ZBED8, CMTM6, AC007000.10, SLC68A2P, RP3-418A9.3, TRMT9B, MTMR7, RP13-210D15.8, TDRD6, ZNF595, ZNF816-ZNF321P, HOMER1, ZNF615, SLC22A16, RP11-255H23.2, ZNF626, CTD-2062F14.2,
RIMOC1, NOXRED1, BMS1P16, CBFB, ZFYVE16, DEFB122, CTAGE7P, CARF, CLHC1, ZFP2, RP1-39G22.4, SREK1, AC079753.4, RP11-724O16.1, RAB5A, NCEH1, ARID4B, GABRP, PLEKHG7, ZXDB, RP11-382D8.3, PAPOLG, CNKSR2, CTD-2561J22.2, PPM1K,
PIGA, ZKSCAN1, OXR1, DENR, SPATA9, OTUD6B, NFAT5, ERI1, USP48, RAB21, ZNF37BP, BAZ1A, MAPK1IP1L, CDC42, PCNP, BNIP3P17, C5orf24, PUS7, KLHL14, KLF8, DIMT1, ZNF253, HIF1A, SMC5, VNN3P,
ZNF25, BTBD8, SLAIN2, RP11-110I1.5, ZNF260, FCF1P2, CEP44, RDX, STYX, ZBTB6, STAM2, ACSBG2, SRSF11, ZNF680, GYPE, TRAPPC6B, SPDYA, SSR1, CTD-2623N2.3, ZNF443, SLC39A10, USP14, SERINC5, GULP1, B3GALNT1,
XIAP, RASA2, ZNF10, BCAT1, VCPKMT, MAP4K5, MTND5P28, MSH4, EFCAB7, RP11-507K12.1, RP11-1267H10.2, KLHDC1, DCAF17, CEP135, SYNCRIP, JRKL, NOX4, TMED10, RP11-686D22.3, WDR5B, SEC63, RP11-255H23.5, IFT80, DCD, LRRC39,
UBE2Q2, FAM199X, ARRDC3, GTF2A1, RRM2P3, ERVFRD-3, CCT6A3P, NR1D2, LARP4, UBE2D1, SLC36A4, PAN3, SCAF11, COX7A2P1, MTND5P19, RP11-562I5.2, VEZT, WWC2, SPATA2P1, NAA15, LYSMD3, CTC-325H20.7, YIPF6, C10orf88, MTATP6P26
